# PD139240

Organism: Homo sapiens
Source: Probes & Drugs

Targets (4):
- CAVIN4 (caveolae associated protein 4): covalent
- MURB: covalent
- MURD: covalent
- MURE: covalent
